Set: Pseudoachondroplasia
Species: Homo sapiens
Database: Enrichr library Rare Diseases GeneRIF ARCHS4 Predictions
Set type: genes associated with a disease
Resource: https://www.ncbi.nlm.nih.gov/gene/about-generif

Genes (200):
MYH9, SERPINA5, MFAP3L, ARSB, ATRN, ISM2, SELENON, SLC26A4, FBN1, SKI, CEACAM1, IGF2, FLNA, AHSG, TGFBR2, ZDHHC7, LRP1, CTSA, DNM2, PLXND1, PCSK6, FOXP4, CYB5R3, ZC3H7B, PEG3,
ANO6, RP11-903H12.5, EPB41L2, LTBP2, POR, CTDSP1, TRAM2, IGFBP1, CEMIP2, HLF, LRRC32, SERPINA7, TNS3, COL8A1, ACIN1, NOTUM, BGN, ZDHHC8, FSTL1, MYL9, LASP1, KHNYN, LRP10, CHPF, LTBP1,
NID1, NUCB1, PKHD1L1, ITIH3, CDC42BPB, SCARF2, MOGS, ARHGEF11, ITGA1, ARFGAP1, ERF, C5, ADAMTS7, CRLF1, CHPF2, APOH, TM9SF4, CKAP4, SH3PXD2A, MYO1D, ACTN4, CCN2, DUSP9, A2M, NKD1,
MGAT4B, PTTG1IP, APOB, SLC39A7, PGAP6, ASGR1, TSPAN9, NOMO2, LAMC1, SERPINF2, PROS1, FN1, BCL2L2, SSH1, TAGLN, VCL, ASGR2, ADGRG6, SLC22A31, COL27A1, ELN, CP, RRBP1, TUBB1, AGT,
SEPTIN9, PDGFRB, C4B_2, SEMA4G, SERPIND1, SERPINH1, PBX2, MMP15, CFI, NEDD9, GP1BA, SLC39A14, ACTN1, C3, ADAMTS2, LAMB1, TTYH3, CCDC183, ROCK2, RPS6KA3, SERPINF1, DHRS2, MMD, VSIG2, C2,
ERBB3, EFEMP2, ITGB5, OSMR, PIGZ, CDH11, ZNF469, FNDC3B, NDST1, CTDSPL, FABP1, AMBP, COL5A1, SLC12A4, PXDC1, ABCC2, F2, KIRREL1, MINK1, POFUT2, PLOD1, ITIH2, FREM1, PLXNB1, AJUBA,
RELN, LAMB2, F5, TSHR, SNTB1, TMEM181, ACSS3, RCN3, FKBP10, SDC2, CD151, MVP, PACSIN2, MXRA8, GALNT10, TLN1, SPARC, NTN4, LRP5, SEC23A, C4A, SNX33, KANK1, ATP8B2, TMBIM1,
ITGA11, COL16A1, TGFBR3, BPIFB2, NOMO1, FOXE1, PTK7, HDLBP, TF, EMILIN1, TPO, IL13RA1, COL18A1, MST1P2, ARHGEF40, ACSL4, PLOD2, C2orf72, COL4A2, ARHGEF17, PLCG1, GPC3, MRC2, CSPG4, PCNX2
